Set: PMC10134362-CAM4-12-8452-s004.xlsx-Venny-517 In Cis KO Up
Species: Homo sapiens
Database: Enrichr library Rummagene signatures
Study: PMC10134362
Set type: gene sets mined from supplementary tables of open-access papers
Resource: https://rummagene.com/

Labelled up (479):
ABCB8, ABCF2, ABCF2-H2BK1, ABRAXAS1, ACADSB, ACIN1, ADAM10, ADAMTS3, ADGRB3, ADGRG2, ADGRL2, ADGRL3, ADGRV1, ADPGK, AGK, AGR2, AKT1, ALDH16A1, ALDH1A2, ALDH3A2, ALDH7A1, ALYREF, AMH, AMOT, ANGPT1,
ANKRD40, ANKRD9, APH1B, AQR, ARB2A, AREL1, ARHGAP31, ARHGEF12, ARHGEF5, ARMCX2, ARMH4, ASPM, ATP5F1C, ATP6V0E2, ATP8B1, BACE2, BAG5, BCAM, BCO2, BLTP2, BMP3, BNC2, BPTF, BRCC3, BTD,
BUB1, BUB1B, BUD13, C1QTNF2, C2CD4A, CACTIN, CALD1, CALR, CAMK4, CAND1, CAND2, CASP2, CAVIN1, CCDC198, CCDC47, CCDC69, CCDC80, CCKBR, CD34, CDAN1, CDK12, CELF2, CENPF, CENPI, CEP128,
CEP152, CEP162, CEP192, CGNL1, CGREF1, CHAF1A, CHD4, CHEK2, CHP1, CHPF2, CHSY3, CIAO2A, CIT, CLCC1, CLCN3, CLCN5, CLDN11, CLN6, CLTC, CLUH, CMIP, CNOT6, CNTN1, CNTNAP3, CNTNAP3B,
CNTNAP3C, COL8A1, COMMD9, COX5A, CPAP, CPED1, CPS1, CROT, CRYBG1, CS, CSK, CSMD2, CSNK1G1, CSTPP1, CTNND2, CTR9, CTTNBP2, CYB5A, CYB5R5, CYFIP2, CYREN, CYRIA, DACH1, DAG1, DCLK1,
DDX23, DDX3X, DDX5, DFFB, DHX29, DHX40, DHX9, DMBX1, DNA2, DNAJA1, DNAJC14, DNMBP, DNMT1, DOCK4, DRC9, DZIP1, E2F8, EDA, EIF2AK4, EIF4A2, EME1, EML5, EMP1, ENPP1, EPB41L3,
ERCC6L, ESPL1, ESYT2, ETFDH, ETNPPL, EXOC4, EZH2, FAABTP, FABP4, FABP5, FABP5P3, FAT2, FAXDC2, FBN2, FBXL7, FBXO38, FCHSD1, FGF14, FMN2, FOXD1, FOXM1, FREM2, FRMD4A, FUBP1, FUS,
FXR1, GABRQ, GALNT11, GALNT16, GANC, GFM1, GOLIM4, GPR176, GPRIN1, GRM8, GSTK1, HCAR1, HCFC1, HEMK2, HMCN2, HMGCR, HNRNPA1, HNRNPA1L2, HNRNPA1L3, HNRNPD, HNRNPF, HNRNPH1, HOXB4, HS3ST5, HSD17B4,
HSP90AB1, HSP90AB3P, HSPA14, HSPD1, HSPH1, ICE1, ICE2, IFT172, IFT54, IGSF10, IK, IL11RA, ILF3, INCENP, INO80, INTS14, INTS4, IPO7, ITGA9, ITGBL1, ITPKA, ITPRID2, IVD, JRK, KAT14,
KBTBD4, KBTBD7, KCND3, KCNJ2, KCNK10, KCNN2, KCTD12, KHK, KIF14, KIF23, KIF24, KIF3B, KIF4A, KIF4B, KIRREL3, KLHL13, KNL1, KPNA2, KPNB1, KRI1, L3MBTL4, LANCL1, LARGE1, LDLR, LEPR,
LIMCH1, LMBR1, LMF1, LMNB1, LMNB2, LMO7, LNP1, LRIG3, LRRC28, LXN, LYRM2, MAGEE1, MAGEL2, MAGI1, MANEA, MAP2K5, MAP2K6, MAPK6, MAST1, MAT2A, MCM10, METTL16, MFAP1, MIEF1, MKI67,
MKRN1, MKRN4P, MMS22L, MPP7, MPPE1, MSRB3, MTMR4, MYH15, MYLK, MYRIP, NCAPG, NCAPG2, NCAPH, NCOR1, NDC1, NEIL1, NEK4, NELL2, NFE2L1, NFIC, NFYA, NIPA2, NNAT, NOG, NOM1,
NONO, NPHP1, NRDE2, NRIP2, NRXN3, NUP205, NUSAP1, NXPE3, OAS3, OAZ2, OPA1, OSBPL11, PABIR2, PABPC4, PASK, PAXIP1, PBX1, PCDH18, PCDHAC1, PCDHAC2, PCDHGC5, PCSK5, PCTP, PDE3A, PDGFD,
PDIA4, PDSS1, PEG10, PFAS, PGAP2, PGM5, PHACTR2, PHB1, PHF3, PIK3AP1, PIK3CG, PIK3R3, PILRB, PIP5K1B, PKM, PLCL2, PLXNA2, POFUT3, POP5, PPP1CC, PPP2R2B, PRDM10, PRMT7, PRRG4, PSD2,
PTPN14, PTPN9, PTPRB, PTPRZ1, QTMAN, RABGGTB, RAD54L, RANBP3, RAVER1, RBFA, RBM17, REPIN1, RFX7, RGS2, RNF145, RNF149, RNPEP, ROBO2, RPA1, RPUSD4, RTF1, RTN1, RUMY1, RUMY2, RUMY3,
RUMY4, S100A1, SACS, SAMD12, SAPCD2, SAXO6, SCAMP2, SEMA4D, SERPINI1, SF3B3, SHISA3, SIN3A, SLC12A6, SLC24A1, SLC25A15, SLC25A23, SLC27A2, SLC35B4, SLC37A3, SLC4A2, SLIT3, SLITRK2, SLITRK3, SLITRK5, SLX9,
SMARCD2, SMC1A, SMURF2, SNX32, SORCS3, SORL1, SPAG5, SPRED1, SPTLC2, SREBF2, SSRP1, ST8SIA5, STAG1, STARD9, STK33, STXBP6, SV2A, TBCCD1, TCAF1, TCF12, TCF19, TENM2, TESC, TEX2, TEX9,
TFDP2, THOP1, THRAP3, TIMELESS, TIMM10B, TIPIN, TLE5, TM9SF4, TMEM109, TMEM237, TMEM97, TP53BP1, TRA2B, TRDMT1, TSPAN1, TSTD2, TTK, TTLL5, TUB, TUBGCP3, TUBGCP4, UBAP1L, UBE2QL1, UBE3A, UBE3C,
UBR7, UNC13B, USF3, USP15, USP18, USP41P, USP6NL, VEPH1, VPS26B, WDR55, WDR72, WDR73, WDR76, WWC1, XRCC2, ZC3H14, ZC3H4, ZC3HAV1L, ZIC4, ZNF420, ZNF486, ZNF506, ZNF618, ZNF679, ZNF722,
ZNF735, ZNF878, ZSCAN20, ZYX
